structural constituent of bone (GO:0008147)
Homo sapiens, miEAA, GO Annotations indirect mature

microRNAs (7):
hsa-let-7b-5p, hsa-miR-125b-1-3p, hsa-miR-135b-5p, hsa-miR-146a-5p, hsa-miR-192-5p, hsa-miR-26b-5p, hsa-miR-335-5p
